Gene list: kcnmb2
Species: Homo sapiens
Database: Harmonizome dataset GeneRIF Biological Term Annotations
Description: potassium channel subfamily M regulatory beta subunit 2. MaxiK channels are large conductance, voltage and calcium-sensitive potassium channels which are fundamental to the control of smooth muscle tone and neuronal excitability. MaxiK channels can be formed by 2 subunits: the pore-forming alpha subunit and the modulatory beta subunit. The protein encoded by this gene is an auxiliary beta subunit which decreases the activation time of MaxiK alpha subunit currents. Alternative splicing results in multiple transcript variants of this gene. Additional variants are discussed in the literature, but their full length nature has not been described. [provided by RefSeq, Jul 2013] (NCBI Entrez Gene Database, 10242)
Set type: biological term
Association: gene-biological term associations from literature-supported statements describing functions of genes
Measurement: association by literature curation

Genes (3):
- KCNMA1 (potassium calcium-activated channel subfamily M alpha 1)
- KCNMB2 (potassium calcium-activated channel subfamily M regulatory beta subunit 2)
- KCNMB4 (potassium calcium-activated channel subfamily M regulatory beta subunit 4)
